Relations of Homo sapiens WDR26 in curated interaction databases, through Pathway Commons

WDR26 interacts with ADAMTS1 (BioGRID) [PMID 33961781]; AKT2 (BioGRID) [PMID 26895380]; ARHGDIA (BioGRID) [PMID 27835684]; ARMC8 (IntAct/BioGRID) [PMID 27173435, 29911972, 33961781, 34647674]; ARRB2 (IntAct/BioGRID) [PMID 17620599]; ATG16L1 (BioGRID) [PMID 30196744]; AURKB (IntAct/BioGRID) [PMID 32707033]; AXIN1 (IntAct/BioGRID) [PMID 17510365, 27098453]; BAIAP2 (BioGRID) [PMID 33961781]; BAP1 (BioGRID) [PMID 35446349]; BARD1 (BioGRID) [PMID 22990118]; BMP1 (IntAct/BioGRID) [PMID 28514442, 33961781]; BRD1 (BioGRID) [PMID 31753913]; BRD4 (BioGRID) [PMID 32416067]; BTBD8 (IntAct/BioGRID) [PMID 26496610]; CBFA2T3 (BioGRID) [PMID 33961781]; CCDC120 (IntAct/BioGRID) [PMID 28514442, 33961781]; CCNF (BioGRID) [PMID 36114006]; CDC5L (IntAct) [PMID 31413325]; CDCA5 (BioGRID) [PMID 31010829]; CFTR (IntAct) [PMID 36012204]; CHM (IntAct) [PMID 19615732]; CHRDL2 (BioGRID) [PMID 33961781]; CNOT2 (IntAct/BioGRID) [PMID 26496610]; COQ4 (BioGRID) [PMID 33961781].
WDR26 interacts with CORO1A (BioGRID) [PMID 27835684]; CORO2A (BioGRID) [PMID 33961781]; CRIPTO (IntAct/BioGRID) [PMID 26186194, 28514442, 33961781]; CST8 (BioGRID) [PMID 33961781]; CT45A5 (BioGRID) [PMID 33961781]; CTBP1 (IntAct) [PMID 31041561]; CTSB (BioGRID) [PMID 34709727]; CUL3 (BioGRID) [PMID 35563538]; CUL4A (IntAct/BioGRID) [PMID 17041588, 32235678]; CUL4B (IntAct/BioGRID) [PMID 17041588, 35831314]; DDB1 (IntAct/BioGRID) [PMID 17041588, 29911972, 35831314]; DDX50 (BioGRID) [PMID 33961781]; DISC1 (IntAct) [PMID 31413325]; DSCR9 (IntAct) [PMID 35914814]; DVL2 (BioGRID) [PMID 31340145]; DYRK1A (BioGRID) [PMID 30773093]; ECPAS (BioGRID) [PMID 22863883]; EFHC2 (IntAct/BioGRID) [PMID 27173435]; EGFR (BioGRID) [PMID 23956138]; EGLN3 (BioGRID) [PMID 26972000]; EMILIN3 (BioGRID) [PMID 33961781]; EPB41L3 (IntAct/BioGRID) [PMID 24366813]; ESF1 (BioGRID) [PMID 35831314]; ESR1 (IntAct) [PMID 25604459]; ESR2 (BioGRID) [PMID 29509190].
WDR26 interacts with FAF1 (IntAct/BioGRID) [PMID 18775313]; FAF2 (IntAct/BioGRID) [PMID 18775313]; FGFR1 (BioGRID) [PMID 36736316]; FGFR2 (BioGRID) [PMID 36736316]; FGFR3 (BioGRID) [PMID 36736316]; FGFR4 (BioGRID) [PMID 36736316]; FLNA (BioGRID) [PMID 37689310]; GCG (BioGRID) [PMID 33961781]; GCH1 (IntAct/BioGRID) [PMID 30833792]; GDF15 (BioGRID) [PMID 33961781]; GID4 (IntAct/BioGRID) [PMID 27173435, 29911972, 34647674]; GID8 (IntAct/BioGRID) [PMID 22863883, 27173435, 29911972, 33961781, 34647674]; GNB1 (BioGRID) [PMID 22065575, 23625927, 26895380]; GNG2 (BioGRID) [PMID 22065575]; GNLY (BioGRID) [PMID 33961781]; GRWD1 (IntAct) [PMID 17041588]; GYG1 (BioGRID) [PMID 35271311]; HAPSTR1 (BioGRID) [PMID 35776542]; HBP1 (BioGRID) [PMID 29911972, 34647674]; HDAC1 (IntAct/BioGRID) [PMID 31980649]; HLA-DPB1 (BioGRID) [PMID 33961781]; HMGB2 (BioGRID) [PMID 35271311]; HNRNPH1 (BioGRID) [PMID 35271311]; HTRA2 (IntAct/BioGRID) [PMID 27173435]; HTRA4 (IntAct/BioGRID) [PMID 28514442, 33961781].
WDR26 interacts with IKZF1 (IntAct/BioGRID) [PMID 28514442, 33961781]; INSL6 (IntAct/BioGRID) [PMID 28514442, 33961781]; INSYN1 (BioGRID) [PMID 33961781]; JPH4 (IntAct/BioGRID) [PMID 28514442, 33961781]; KATNIP (IntAct) [PMID 26714646]; KCMF1 (BioGRID) [PMID 22863883]; KDM1A (BioGRID) [PMID 34709266]; LAD1 (BioGRID) [PMID 33961781]; LECT2 (BioGRID) [PMID 33961781]; LRRK2 (IntAct) [PMID 31046837]; LY6H (BioGRID) [PMID 33961781]; MAEA (IntAct/BioGRID) [PMID 27173435, 29911972, 31285494]; MAGEA1 (IntAct/BioGRID) [PMID 26186194, 28514442, 33961781]; MAP1B (BioGRID) [PMID 35831314]; MAPK6 (IntAct/BioGRID) [PMID 21900206]; MAPT (IntAct) [PMID 32812023]; MDC1 (IntAct/BioGRID) [PMID 29656893]; MKLN1 (IntAct/BioGRID) [PMID 27173435, 29911972, 31285494]; MMP13 (BioGRID) [PMID 33961781]; MRFAP1L1 (BioGRID) [PMID 33961781]; MRM2 (BioGRID) [PMID 33961781]; MRPL18 (BioGRID) [PMID 33961781]; MRPL4 (IntAct/BioGRID) [PMID 26186194, 28514442, 33961781]; MRPS24 (BioGRID) [PMID 33961781]; NDUFA5 (IntAct/BioGRID) [PMID 27173435].
WDR26 interacts with NDUFAF4 (IntAct/BioGRID) [PMID 27173435]; NDUFS6 (BioGRID) [PMID 33961781]; NEU4 (BioGRID) [PMID 33961781]; NFATC2 (BioGRID) [PMID 27637333]; NFX1 (BioGRID) [PMID 31059266]; NMB (BioGRID) [PMID 33961781]; NPM1 (BioGRID) [PMID 23402259]; NTRK1 (BioGRID) [PMID 25921289]; NUAK1 (IntAct/BioGRID) [PMID 32707033]; PAGE4 (BioGRID) [PMID 32698014]; PAK1 (BioGRID) [PMID 27835684]; PHF21A (BioGRID) [PMID 34709266]; PIGT (IntAct/BioGRID) [PMID 28514442, 33961781]; PIK3CB (BioGRID) [PMID 26895380]; PIK3R1 (BioGRID) [PMID 26895380]; PIP4K2A (IntAct/BioGRID) [PMID 28514442, 33961781]; PLCB2 (BioGRID) [PMID 23625927]; PLCD3 (BioGRID) [PMID 33961781]; PLEKHA4 (BioGRID) [PMID 31091453]; PNO1 (BioGRID) [PMID 22863883]; PRDM16 (BioGRID) [PMID 30462309]; PRG2 (IntAct/BioGRID) [PMID 26186194, 28514442, 33961781]; PRG3 (IntAct/BioGRID) [PMID 28514442, 33961781]; PRICKLE3 (IntAct/BioGRID) [PMID 28514442, 33961781]; PRKCZ (IntAct/BioGRID) [PMID 29491746, 31980649].
WDR26 interacts with PRKN (BioGRID) [PMID 35256949, 35509820]; PRMT1 (BioGRID) [PMID 34728620]; PTPN14 (BioGRID) [PMID 27432908]; PTPN21 (BioGRID) [PMID 27432908, 28675297]; PTX3 (BioGRID) [PMID 33961781]; RAB11FIP2 (BioGRID) [PMID 30471866]; RAB8A (IntAct/BioGRID) [PMID 27173435]; RAE1 (BioGRID) [PMID 19615732]; RANBP10 (IntAct/BioGRID) [PMID 22939629, 26344197, 27173435, 29911972, 35271311, 37689310]; RANBP9 (IntAct/BioGRID) [PMID 22863883, 27173435, 29911972, 31285494, 34383978, 34647674 and 3 more]; RARA (BioGRID) [PMID 23402259]; RCOR1 (BioGRID) [PMID 34709266]; RECQL4 (BioGRID) [PMID 29229926]; REL (BioGRID) [PMID 27609421]; RELA (BioGRID) [PMID 27609421]; RIN3 (IntAct/BioGRID) [PMID 32552912]; RMND5A (IntAct/BioGRID) [PMID 26186194, 27173435, 28514442, 29911972, 31285494, 33961781]; RMND5B (IntAct/BioGRID) [PMID 27173435, 29911972]; RNPS1 (IntAct) [PMID 17353931]; RPS15A (BioGRID) [PMID 22863883]; RPS24 (BioGRID) [PMID 22863883]; RPS26 (BioGRID) [PMID 22863883]; RPS6 (BioGRID) [PMID 22863883]; RPS7 (BioGRID) [PMID 22863883]; RPS8 (BioGRID) [PMID 22863883].
WDR26 interacts with SFN (IntAct/BioGRID) [PMID 36931259]; SH3KBP1 (IntAct/BioGRID) [PMID 31980649]; SKI (BioGRID) [PMID 25670202, 33961781]; SLCO1A2 (BioGRID) [PMID 28514442, 33961781]; SNAI1 (BioGRID) [PMID 29331416]; SNRPF (BioGRID) [PMID 35271311]; SNX27 (BioGRID) [PMID 34315543]; SOX2 (IntAct/BioGRID) [PMID 23667531, 28794006]; SPAG11A (BioGRID) [PMID 33961781]; SPON1 (BioGRID) [PMID 33961781]; STIP1 (BioGRID) [PMID 33239621]; TIGD5 (IntAct/BioGRID) [PMID 28514442, 33961781]; TNIK (IntAct) [PMID 31413325]; TP53BP1 (IntAct/BioGRID) [PMID 29656893]; TRIM14 (BioGRID) [PMID 29053956]; TRIM28 (BioGRID) [PMID 32068487]; TRIM67 (BioGRID) [PMID 36215168]; TRMT10C (BioGRID) [PMID 35831314]; TSG101 (BioGRID) [PMID 19542561]; TSR1 (BioGRID) [PMID 22863883]; UBC (BioGRID) [PMID 16196087]; UBE2H (IntAct/BioGRID) [PMID 27173435, 29911972]; UBE2O (BioGRID) [PMID 22939629]; UBXN7 (IntAct/BioGRID) [PMID 18775313]; ULK2 (IntAct) [PMID 20562859].
WDR26 interacts with USP12 (BioGRID) [PMID 21183687]; USP46 (BioGRID) [PMID 21183687]; WDR5 (BioGRID) [PMID 17041588]; WNT10A (BioGRID) [PMID 33961781]; YPEL5 (IntAct/BioGRID) [PMID 26496610, 27173435, 29911972]; YWHAH (IntAct/BioGRID) [PMID 36931259]; ZNF131 (BioGRID) [PMID 22939629]; ZNF598 (BioGRID) [PMID 28685749]; ZNF687 (BioGRID) [PMID 22939629]; ZRANB1 (BioGRID) [PMID 35944360].
WDR26 is in a complex with ARMC8 (IntAct) [PMID 14681455, 33905682, 35682545]; CUL4B (CORUM) [PMID 17041588]; DDB1 (CORUM) [PMID 17041588]; GID4 (IntAct) [PMID 14681455, 33905682, 35682545]; GID8 (IntAct) [PMID 14681455, 33905682, 35682545]; MAEA (IntAct) [PMID 14681455, 33905682, 35682545]; MKLN1 (IntAct) [PMID 14681455, 33905682, 35682545]; RANBP10 (IntAct) [PMID 14681455, 33905682, 35682545]; RANBP9 (IntAct) [PMID 14681455, 33905682, 35682545]; RMND5A (IntAct) [PMID 14681455, 33905682, 35682545]; RMND5B (IntAct) [PMID 14681455, 33905682, 35682545]; YPEL5 (IntAct) [PMID 14681455, 33905682, 35682545].